Organism: Homo sapiens
Source: Harmonizome dataset Allen Brain Atlas Adult Human Brain Tissue Gene Expression Profiles
Set type: tissue
Association: gene-tissue associations by differential expression of gene across tissues
Measurement: gene expression by microarray

High expression (1642):
KHDC4, ZNF34, ZNF836, ZNF212, SPMIP10, DBIL5P, ARFGEF3, DCAF1, PILRA, ZNF562, CATSPER2, KAT7, TBC1D3F, MTHFD1L, ZNF282, LUC7L3, SVEP1, ZNF28, ANKHD1, ACKR1, CTDSP2, WAC, ZFY, ANKRD36B, PAGR1,
HPS4, ZBTB39, REV1, LTBP3, P2RX4, PRSS55, ZNF287, DKFZP586I1420, ZNF556, POLH, MCM2, EMC3-AS1, PRH1, DVL2, CTBP2P5, ZNF143, NAALADL1, ZBED4, NBPF15, MARCKS, SLC26A5, SMG1, LOC90834, ABCA5, ZNF611,
C3orf62, NBPF11, CLK3, TBC1D2B, CREBZF, CAND1, SETD2, ZDHHC7, TCF19, AFTPH, TTF1, PCGF3, PCDHGB8P, LOC100130357, CIRBP, NPIPB15, TBCCD1, ARVCF, ABLIM1, ZNF747, KLF11, FUS, LRRC47, ZNF585A, PHTF1,
ZNF761, ZNF589, WDR33, C2orf42, SF1, BPTF, TAF4, APRG1, CDC25B, CROCCP2, TSPAN9, MYO5C, MCMBP, BTBD7, NBPF1, SS18L1, SFPQ, FBXL6, ZNF136, ZNF669, DEPP1, VCAN, BRD1, LRRC37BP1, PCID2,
GPATCH8, ZSCAN22, PRRC2C, ZNF79, TAF7, BRME1, AKAP9, ZNF134, ZFP82, FGF14, CRAMP1, MKRN2, ICE2, ZBED8L, CAMSAP1, ARID2, SMIM19, ILF3, EP300, FAM193A, SNRNP200, EPB41L5, REL, RBM39, CAPN15,
LOC646670, ANKRD12, LOC150776, COL13A1, IPO5P1, PRPF38B, ZRANB1, LOC100133920, ABHD18, NANOG, MGA, POU2F1, CDC23, U2AF1, NANOGP1, RBM25, GNPNAT1, NSD1, H2BW2, GINS1, FUT4, CCDC82, DEPDC5, ZNF281, TOP2B,
RUMY4, LOC285074, KHDC3L, STK10, TRAPPC8, ZNF12, ZNF304, LCOR, SRSF10, TLE5, PDXDC2P, POLB, SECISBP2, MTF2, CEP68, RIC3, ZNF250, RCOR1, DCLRE1B, ZNF418, MEPCE, LOC100506282, TULP3, FBXL5, PCDHAC1,
PCIF1, ZNF433, PRKAB2, CNOT6, PCDHGB3, MAML1, HNRNPD, ZNF251, ZNF559, RBM4B, SUN1, ZNF274, ATAD5, THAP12, CCDC144A, MIEF1, DEK, SETDB1, KANSL1, C20orf203, PRIM1, ZBTB14, YTHDC1, RRAGD, PLK1,
AP4B1, SPRY2, LOC100131510, ZNF528, NFRKB, ZNF501, ZNF709, SMC5, APPL1, HEATR3, ZC3H6, C14orf132, PCDHA8, PLEKHA8, ZNF300, LINC01560, NT5C3A, ADAMTS16, VPS26A, ZNF337, ZNF566, BSDC1, AMMECR1L, PRDM1, ZNF451,
SMC3, VPS53, WHAMMP3, HNRNPM, PTEN, RPS3, POLR2B, TBC1D3, SMAD4, RAF1, GCNT1, GCK, LOC645937, CTBP2, CNOT2, AVIL, ANKK1, RIC1, NFKBID, ALS2, SDF4, SRSF11, AMY2A, EZH1, H3C11,
GPLD1, PAN3, TCEA2, CHD8, SMG1P1, RINT1, H3-5, METTL25, ZNF112, LIPJ, TOP6BL, THAP11, ATOSA, MORC3, ZSWIM5, ZBED5, JMJD1C, KDM4C, UBE2J2, SCAF8, ZNF596, PTCH1, RAX2, MBTPS1, ANKRA2,
RPS6KB2, GNB3, NEMF, SLC24A5, CLIP1, TTC17, HNRNPA0, EDRF1, H4C3, ANP32E, MGAT2, NUP58, RBBP6, USP42, SRSF1, NUP153, SMARCD2, RAB3IP, ZNF222, KCNK10, TENT4B, TDRD6, GRIK2, POLA2, ZNF160,
CCDC144NL, MCPH1, ZIK1, BDP1, PUM2, PTPN18, TRIM32, MPP4, HELQ, SNHG7, PIGS, TRA2B, SEC14L1, H3Y1, TLE2, MGC16142, ENO2, PABIR1, RNF115, UHRF2, TXNDC11, GGA2, KLHL28, NISCH, SCNN1G,
DENND4A, ZNF207, USP3, LYST, SLC37A3, XRN1, ZNF493, ZC3H7A, ZNF232, PURG, SUMO2, NUP160, KIF25, ULK2, DIS3, SOX4, PLXNB2, LOC253842, FIGNL2, PXN, IQCC, PARD6B, CNNM4, AMER3, ZNF211,
ZDHHC21, ZIC2, ANKRD36C, LOC441728, DDX11, HNRNPA1, HNRNPA1P12, PDXDC1, ERC1, PPM1B, ERP44, USP32P2, H3-3B, PCDHGB7, CUL3, ANKS6, ZSCAN26, IQSEC3P3, GPHRB, NAA16, AQR, CYP2R1, KLHL3, ZNF546, RALGAPB,
TAS2R20, NOVA1, PPFIA1, PRUNE1, PCDHA13, TBP, CEP295, CELA3A, BAG5, CHTOP, RLF, DOP1B, PCDHA9, ZNF671, CLK2, GOLGA8A, KAZN, BRWD3, ZBTB44, NCOA3, CLK4, KATNBL1, PLCG1, ZNF770, MED23,
BFAR, FUT2, PDCD7, RUFY2, RPL17, KANSL2, LYG1, MGC27382, SRRT, BEGAIN, TRANK1, CTBP2P4, DHX29, LINS1, EPM2AIP1, FANCM, NRG4, GNRHR2, PRIM2, RNF146, WRAP73, DAZAP1, USP48, CRYZL1, TRIM39,
USP15, DDX47, RRM2, DOP1A, PISD, RFLNB, RNFT1, ZNF678, GGNBP2, TNRC6B, ZP1, C10orf62, MFAP3, ANKRD6, ANK3, USP1, ZNF236, NUP98, ZNF491, SART3, PDE4DIP, ZNF879, BEND3P3, RBM15, ZNF600,
ACSS2, RHOD, TMPO, TGS1, SFXN3, KIN, RPP14, SLC16A13, DMTF1, PAN2, H3C13, C11orf58, CRY1, ZRSR2, FBXO5, CENPC, EXO5, COG2, ZNF430, ZNF292, SPINT1, ADPRM, RPS21, RBBP4, UBAP2,
ZNF551, ZBTB41, TIGD6, ZNF738, TRIM28, QRICH1, BAZ2A, CAPN7, EPC1, FNBP4, SON, CASP8AP2, TARBP1, EIF2S2, ZNF644, PSIP1, ORM1, MTERF2, PHC3, RPS6KB1, LAMA5, CCNJ, NCAPD3, XPNPEP1, LIN7C,
RPL9, SPON2, MLLT10, SHPRH, TRMT11, EXOG, COPB1, EDC4, DCAF15, RFWD3, SYCP3, ACSF2, HNRNPH1, NR2F2-AS1, LINC01000, ZMYM6, CIDEB, CDK13, TIA1, NHEJ1, HMGN2, BACH2, NEMP1, ZNF347, NPM1,
NCOA6, RBM12, YEATS2, ZXDC, GPAT4, PSMD6, LOC100289230, FAM76B, PER3, LINC00900, KMT5B, MIRLET7BHG, AKR7A2P1, SLC2A11, CCDC18, RSF1, FOXN3, OSBPL2, PILRB, INO80, HNRNPA3, TRIM7, DIDO1, BCL2L1, STPG4,
LOC644006, PHF2, PWWP2A, MICU2, LOC728175, LOC646127, ZNF638, PLGLB2, PLPP6, CHD7, ALPL, FMR1, HARS2, ZNF320, GID8, PER2, MUS81, EEF2K, KMT2E, SYNE2, MAD2L2, SNX15, ZSCAN25, TTC7B, ZNF266,
CRYGS, TMEM109, ERCC3, HMGXB4, FOXJ2, PROSER1, SNIP1, GEMIN4, DCAF13P3, LINC00526, USP44, ALAS1, ABO, TMEM129, MED17, ZNF429, GPR137C, LGR4, CNTLN, SIRT1, BTN2A2, GNPDA2, SNRK, TBC1D20, CDK8,
MCM6, NMRK1, DENND6A, LOC730268, SENP1, ZNF700, VIPAS39, KRIT1, AGAP4, EIF3A, CSNK1A1, PAXIP1-DT, SLAIN2, KDM6B, METTL17, MACROH2A1, RPL23AP32, YIPF7, LOC220729, LUC7L2, ZFP30, THAP6, MGC70870, MCF2L, ELMO3,
PIDD1, PBOV1, MTCL1, DENND4C, NR1D2, TMEM161B, ZC3H11A, CHD1L, SMARCB1, POLR1D, MAP3K6, CTCF, ZFP91, MTO1, KHDRBS1, RPL5, ZNF564, RPL22, TSTD2, KIF1B, TPR, E2F4, ZNF473, AP4S1, RIOK2,
SLC9A3-OT1, ZNF343, CREB1, LOC649294, PPIG, NAB1, MYNN, P4HB, TRIM72, ZNF547, ARMC8, MAGOHB, SLC10A5, ANAPC10, CARMIL1, CPN2, TCEANC, CUZD1, CCDC93, ZNF681, IER3IP1, GTF2E2, LPCAT3, THUMPD2, TENT4A,
TAF2, IRF6, PCDHB15, CRK, PRORSD1P, PLA2G2C, TIAL1, CPNE1, MACROH2A2, MXD4, NPM1P39, PIGG, FLJ37201, SRRM1, PRP4K, NREP, TPM4, KIAA1586, RPL3P2, ZFC3H1, NUP205, MRNIP, INPP5B, ZNF514, MTCL2,
SCN2A, MAP3K21, CATSPERG, MYO1C, ASB7, FANCD2, H2BW4P, RPL4, CCDC183, HIPK1, BICRAL, NRXN3, RALGDS, CHSY1, LRCH3, AGAP11, METTL3, TRIM50, PI4KB, TSNARE1, TNF, NKTR, ZNF527, RFXAP, WHAMM,
RPS7, NFIB, LHFPL6, BLOC1S4, LETM2, LRRC37A17P, SCAND3, CPT1B, SMNDC1, PRKAB1, PUS3, SRSF3, ANKRD49, SLC44A3, ATAD2B, TUT4, ASXL2, GPBP1, CHD1, LYSMD1, MED13L, ELP1, ZNF273, EBF1, SLC38A9,
GTF2A1, KBTBD7, HNRNPA3P1, ZNF230, TMEM253, CCNL1, KLRG1, ERCC5, DNMBP, ACVR2B, RNF112, ARF6, RCOR3, HNRNPDL, AMBRA1, UNK, SYNE1, RBAK, ZNF426, HERC2P4, TBC1D23, JMJD7-PLA2G4B, COIL, BEND3, USP49,
ZXDB, UQCC4, MYT1, ZNF121, SLX4, EPC2, CPSF6, MAPK14, ALDH1L2, PCBP2, RMND1, SUSD6, POLG2, CHD2, IRS1, MORC2, TLX3, SSTR2, LINC00667, ZNF248, RPS8, ALMS1, CDC42EP4, SOCS5, PHACTR4,
EXPH5, CNBP, ZGRF1, OBI1, LURAP1L, RBM26, DGKD, WASF3, GABPB1-AS1, RAPGEF6, EED, USP4, ARID4B, FBXO17, AXIN1, RNF166, TERF1, FABP7, NXPH3, ZNF563, RTL5, BAZ1B, SLC35F4, CCNP, ILDR1,
USP34, TOPORS, TSC2, UPF3B, ABCA10, ZNF384, EIF3LP3, CHD9, VPS72, PRSS33, MACF1, RPIA, KRT10, IFFO2, CNPPD1, CSNK2A3, PURA, PCCA, ZNF507, TBC1D22B, DDX21, MCU, SLC75A1, MTPAP, APAF1,
POU5F2, UCKL1, CHAMP1, GALNT12, ZNF407, HAUS3, RESF1, BARX2, DHX38, NDP, BCL6, SPOP, TRAPPC11, DFFB, SNRPA1, PDPR, GARRE1, HOOK1, HECTD4, ZNF30, ENTR1, WSCD2, AP1G2, ZMYM5, BCL2L15,
DDX56, MGAT4A, ZP2, FGF5, CNEP1R1, POLE, RBM5, GLCE, ZHX3, ANPEP, ZNF3, MROH8, SEC24B, KLRB1, DDX39B, SVBP, GSE1, FLYWCH1, LEAP2, L1TD1, SETD5, NFIA, PMS1, ELL3, DCLRE1C,
RCE1, EML5, MAGI1, NXF1, SLC25A42, DHX15, MRGPRF, TNPO3, CBS, SRGAP2C, NUP155, PHIP, RBM14, IBTK, SLTM, TPT1-AS1, PLK5, TRIM33, FAM24B, KRTAP12-2, AMY1B, ZNF670, TRAPPC2, GPATCH1, SRCIN1,
HDAC10, ACD, ZNF382, CEP78, CTBP1, TMEM39A, EMSY, DOT1L, LOC100131289, RGPD1, CDK12, GALNT7, ANKRD23, DGKE, ZNF655, SLC71A3P, SMC6, SLC2A14, ALG10, RNF32, MBTD1, NUP188, LMNB2, SLC22A5, NBPF10,
AGAP9, TIMM22, TTI2, DUSP12, SNHG10, PDC, LOC157562, POGZ, TPRA1, TMUB2, TRIM68, RAB28, FBXO4, LOC100288893, ZCCHC4, RBM27, AP5B1, MICAL3, SYCP2L, NUP133, RECQL4, ZC3H4, PARP16, CD2AP, PDCD6IPP2,
RELN, ZFYVE28, FBXW2, GOLGA4, MYEF2, RMND5A, ARSJ, ERVW-1, HPCAL1, H4C5, NAA60, LYN, CYP26B1, TDG, MATCAP1, SLC66A1, VPS13B, TPCN1, PAPOLB, PRPF3, CCNL2, PPP4R3A, TNFSF9, SNX25, APMAP,
SBNO1, MLH1, ZNF791, QRICH2, WSCD1, ZNF618, UNC79, TTC21B, SLC25A43, SLC2A3P1, GIT2, OR10K1, PLAG1, INE1, ZNF197, PALB2, SRSF8, EIF2B1, MON2, CSK, TEKT3, SPATA20, URB2, NBPF3, TCAM1P,
PSD3, FCHO2, ANKRD28, ZNF875, SPDYE5, ZNF318, ZNF74, GFOD3P, HFM1, PAG1, FAM13A, FAM135A, GCC1, CASP2, SCAND2P, RRN3P1, TAF5, RSAD1, DONSON, GOLGA6C, HDAC3, OR51G2, RC3H1, PCDHGB6, PPIP5K1,
DSCR10, TFAP2E, GATAD2B, PDE3B, RMP64, ATXN7, ZFP2, STK31, MED24, RALGPS1, EEF1AKMT2, ZNF793, CBLB, GALNT5, USP6, PTCHD1, CHD4, FAM153B, ZNF595, H3C8, CDH18, ZC3H18, SGF29, GRK4, NFYA,
SF3B3, GAREM1, TMEM62, LINC01003, CATSPER2P1, XPO1, ZBTB40, ING3, PCF11, WDR89, TOR1B, MMP21, BTN2A1, ZNF776, TRMT2A, RAB33B, XYLB, SMAD1, ATRIP, ZNF506, NRF1, ZBED8, DEGS2, ASB8, KAT8,
TRIM3, IGSF9B, RBM23, LMNB1, SLC25A44, CD164L2, HSCB, ZBTB8A, ZNF578, ZNF140, UBA2, ZNF235, NELFA, DCP2, PIP5KL1, DND1P1, ZKSCAN4, ICE1, TTLL1, PLA2R1, WDR11, GTPBP1, MTERF4, NELFCD, LCLAT1,
TMED4, CCDC138, RALGAPA2, CTDSPL2, XIRP1, CFP, LOC284825, TMEM185A, INPP5E, NOL11, SLC16A9, EIF1AX, ZNF549, MBTPS2, HS3ST1, LYSMD3, RPL15, CELF1, TDRKH, MCTP1, ZCWPW1, POLR3C, COQ8A, AKAP8L, MCM8,
DHX9, TIGD3, LOC283588, NFYC-AS1, RALGAPA1, CGGBP1, NIBAN3, ZNF354B, RASSF1, SPSB2, JMJD7, ZKSCAN8P1, ARFGAP3, DUS1L, GRIN3B, STYX, RBMXL1, PPARG, H1-10, TBC1D3P5, ATG4B, INO80D, PHF20, NVL, MASP2,
IFITM10, DUSP11, SENP7, BCL2A1, TMEM120B, SNW1, WTAP, KLHL20, SLC27A3, ZNF786, PCBP4, PKN2, THOC2, MBD5, NUP88, ZBTB10, ISG20L2, CTSF, MYO15A, TRIM4, POLR2D, SNRNP48, NTM, SUPT16H, TDP2,
RHOXF1, SPEN, NT5DC2, C2CD5, SULT1A4, ZNF346, CBR3, ZNF439, KRTCAP3, AKAP12, UBTF, RSRC2, TTC33, PPP2R2D, CCZ1, HSD17B13, ZNF280D, ANKZF1, PGBD1, FBXL22, ZNF441, ZNF442, MAB21L1, ZBTB34, B4GALT3,
URI1, MCM3AP, MICAL2, AGO4, RPL21, TNNC1, NBPF8, LOC100132705, FANCC, FAM156A, MKNK2, ALG10B, RSL1D1, BTG1, ZNF827, BTF3P11, RRP15, LIF, FBXO31, RPL13AP20, SEMA4C, PARGP1, CPAP, MED6, XPA,
POLR3F, POLR1E, SF3A1, ABCG4, SEMA3G, CNOT6L, PLCL2, CUL7, UTP18, ZNF583, SHLD1, CCDC88B, RNPEP, KIF20B, MKNK1, FKBP14, ICA1L, RNF34, HDX, HYCC2, AFG3L1P, SUZ12, RPL18, SRSF4, UNC80,
NSD3, NR2C1, MICU1, ABT1, CA10, STARD9, ZNF792, NUP54, UIMC1, CWF19L1, PRKRIP1, PCNA, CLP1, NUP210, FLNB, EEF1A1, PDE7A, UBC, ZNF782, SMDT1, ZNF398, TMEM163, TAS2R5, ZNF784, RHOT2,
NUAK2, LSM14A, TRIM9, METTL14, MALT1, DIPK2A, IGLL3P, ASTE1, COLGALT1, RNF111, SYT14, PCDHGA4, CTDSP1, ETV1, TRNAU1AP, SRRM2, LINC00615, NUP42, USP16, KAT5, TET3, ZNF454, ELP4, CUL4A, SRFBP1,
MMS19, ZIC1, COL27A1, OR13J1, SPECC1L, ZNF800, NFATC3, DESI2, HDAC6, NMUR1, SMPD4, LINC00623, PRPF39, SHF, U2SURP, ZNF44, THSD1, CTC1, NCAPH2, POMT1, ZNF137P, CCDC142, PIGL, MADD, CHRNE,
RPL11, BTBD3, HMGN2P46, SNHG17, DRG1, PM20D2, PRPSAP2, RWDD4, GABPB1-IT1, ELF2, ZNF830, GP6, RBFA, INTS4, GTF3C5, PCM1, MBIP, SLC25A38, H3C3, ANKRD10, LAGE3P1, POFUT3, ZNF840P, SNHG12, EPB41,
DAB1, PSG3, USP45, EEFSEC, TXNRD2, RIT2, SERBP1, VPS54, DPH6, ZNF154, COQ8B, CDIPT, PRRT2, SMCHD1, FAM153A, KNTC1, CTDSPL, COX19, LAMC1, NCOR1P1, EIF3E, THRAP3, LOC256374, APBA3, ZNF813,
TRMT44, SCAF4, INTS10, PCDHA5, LINC00473, G2E3, ULK3, PLAGL2, MED12, ARNT, C20orf204, TRIR, SULT1A3, PIGH, STK38, RPA1, ZNF468, CBLL1, CHIC2, CRB1, DDB2, SSH1, RAD54L2, STAG1, SCMH1,
ZNF721, LOC284837, LOC114224, NAE1, NAA35, KAT6A, NTF3, EPG5, POM121L1P, H3P6, SASS6, RPAP2, CD40, ACP7, ZNF233, TRMT10B, MAGEE2, ZRANB2, TOB2, ZFX, TSEN2, RBM8A, FPGS, FANCA, ZNF525,
PRKCZ, SNAPC2, GGA1, ESCO1, NME6, IGIP, TRIB3, PVR, CENATAC, SLF1, RPL13AP3, ZBTB38, CC2D1A, LNX2, PRO2012, SRPK1, SLC26A8, BOD1L1, LRRC37A3, DENND5B, TNRC6C, ASMT, RGL2, ZBTB6, MIR4453HG,
IARS1, APOO, SENP6, SLC15A4, INSR, YY2, ATP8B2, ZFP14, CATSPERQ, RP9, DDX39A, NACAD, DSTYK, ABCD2, DYNAP, RFC4, GPHN, DCUN1D2, NCR3, LAMB1, HEATR6, CPVL, ERCC6L2, KCNJ12, SMURF2,
CCT4, ZMYM1, HIRIP3, CECR2, CEP85L, ELMO2, RBCK1, PCDHA1, DOK4, ZNF521, DDX46, NUP107, MAP2K3, USPL1, DNAJC17, XRRA1, LRRC37A4P, FSCN3, ELL, ANP32AP1, RBM7, OTX2, PCDHA11, FAF2, CST6,
RPS6KA4, PKD1P1, VPS45, LCMT2, PRPF6, CERKL, KARS1, R3HCC1L, SSU72, XRCC1, ALDH1A3, KDM7A, LOC729409, ZNF862, HEXIM2, DCAF8L2, TMEM178A, MIR124-1HG, KCNK1, MIIP, PDE12, SRGAP3, MED20, CTDP1, ZNF781,
SEPHS1, EXOSC2, KCNRG, SUFU, ZBTB48, POLDIP3, DDX19B, UBAC2, TPTE2P1, NAT9, IGSF21, SPIN3, XKR6, NSMAF, ZNF234, RFC3, BCL7A, GSDMB, PRIMPOL, TLCD3A, PDZK1, LOC81691, RBL1, STRC, TMEM259,
POP1, LINC00265, H4C1, CXXC1, SALL2, RADIL, MRPL43, HSF4, CNTRL, GON4L, YJU2B, RPL35A, PGC, MAN1B1, KLRA1P, KRTAP4-2, POLG, DNASE1, NFKBIE, SQSTM1, LOC171391, SLC25A34, ZNF772, ANKRD36BP2, CREB3L4,
TCF4, FBXL4, IMMP1L, ADAMDEC1, SNCAIP, DET1, TMEM81, SYF2, ZBTB46, BCLAF1, VN1R1, ABCC5, ANAPC16, SREK1IP1, COX10, CSPP1, RPS4Y2, ZBTB11, ARHGEF10L, LOC100133299, ZNF37BP, TTBK1, ARAP3, PHC2, RBFOX2,
AFF4, NOAZFP, ZBTB49, PTX3, DACT1, UBN1, LINC00115, SEC24A, HNRNPH3, REPS1, USP47, CHKB, EIF2S3, PRRC1, GNRH1, CIART, UBAC1

Gene set: VIIB, left, lateral hemisphere
